Organism: Homo sapiens
Source: Harmonizome dataset GAD Gene-Disease Associations
Set type: disease
Association: gene-disease associations curated from genetic association studies
Measurement: genetic association by data aggregation from genome-wide association and other genetic association studies

Genes (21):
- STAT3 (signal transducer and activator of transcription 3)
- NOD2 (nucleotide binding oligomerization domain containing 2)
- ERAP1 (endoplasmic reticulum aminopeptidase 1)
- ASPN (asporin)
- TRADD (TNFRSF1A associated via death domain)
- IL1RN (interleukin 1 receptor antagonist)
- IL1A (interleukin 1 alpha)
- KIR3DS1 (killer cell immunoglobulin like receptor, three Ig domains and short cytoplasmic tail 1)
- MICA (MHC class I polypeptide-related sequence A)
- HLA-DRB1 (major histocompatibility complex, class II, DR beta 1)
- MEFV (MEFV innate immunity regulator, pyrin)
- IL1B (interleukin 1 beta)
- IL23R (interleukin 23 receptor)
- TNF (tumor necrosis factor)
- HLA-B (major histocompatibility complex, class I, B)
- KIR3DL1 (killer cell immunoglobulin like receptor, three Ig domains and long cytoplasmic tail 1)
- HLA-A (major histocompatibility complex, class I, A)
- HLA-C (major histocompatibility complex, class I, C)
- TGFB1 (transforming growth factor beta 1)
- TNFRSF1A (TNF receptor superfamily member 1A)
- JAK2 (Janus kinase 2)

Gene list: rheumatoid spondylitis; spondylitis, ankylosing
disease cluster belonging to disease group immune (Genetic Association Database)
